Organism: Homo sapiens
Source: Human Protein Atlas

Genes (14):
- H1-7 (H1.7 linker histone)
- HMGA2 (high mobility group AT-hook 2)
- NCAPD2 (non-SMC condensin I complex subunit D2)
- NCAPD3 (non-SMC condensin II complex subunit D3)
- NCAPG (non-SMC condensin I complex subunit G)
- NCAPG2 (non-SMC condensin II complex subunit G2)
- NCAPH (non-SMC condensin I complex subunit H)
- NCAPH2 (non-SMC condensin II complex subunit H2)
- PHF13 (PHD finger protein 13)
- PRM1 (protamine 1)
- PRM2 (protamine 2)
- PRM3 (protamine 3)
- SMC2 (structural maintenance of chromosomes 2)
- SMC4 (structural maintenance of chromosomes 4)

Gene class: DNA condensation
